# Stargardt disease 3

Organism: Saccharomyces cerevisiae S288C
Source: Alliance of Genome Resources disease annotations
Evidence codes: IEA electronic annotation

A stargardt disease that is characterized by macular pigmentary changes and yellow flecks and macular retinal pigment epithelium defects and has material basis in heterozygous mutation in the ELOVL4 gene on chromosome 6q14.

Associated genes (1):
- ELO3 (fatty acid elongase ELO3): implicated via orthology, IEA based on ELOVL4 (Hsa)

Identifier: DOID:0061238
Synonyms: Macular dystrophy, autosomal dominant, chromosome 6-linked,; Macular dystrophy with flecks, type 3; Stargardt-Like Macular Dystrophy, Autosomal Dominant; STGD3
Parent terms: is a Stargardt disease
